Organism: Homo sapiens
Source: Probes & Drugs

Targets (4):
- YES1 (YES proto-oncogene 1, Src family tyrosine kinase): biochemical pActivity 8.26
- FGFR1 (fibroblast growth factor receptor 1): biochemical pActivity 7.7
- MAP3K7 (mitogen-activated protein kinase kinase kinase 7): biochemical pActivity 5.72
- SRC (SRC proto-oncogene, non-receptor tyrosine kinase): covalent; biochemical pActivity 8.22

Compound: PD135532
